microRNA set: RP11-658F2.8
Species: Homo sapiens
Database: miEAA, NPInter mature

microRNAs (3):
hsa-miR-106a-3p, hsa-miR-409-5p, hsa-miR-543
